Gene set: Dystocia
Species: Homo sapiens
Database: Harmonizome dataset CTD Gene-Disease Associations
Description: slow or difficult delivery of offspring and/or placenta (Mammalian Phenotype Ontology, MP_0004514)
Link: http://ctdbase.org/detail.go?type=disease&acc=MESH:D004420
Set type: disease
Association: gene-disease associations by manual literature curation
Measurement: association by literature curation

Genes (97):
KDR, CYP11B1, AHR, CYP1A2, CA8, HIF1A, CYP1A1, CHN2, CYP1B1, AR, EFCAB11, ASB16, GSTT2, CYP11B2, ENPP2, SCGB3A2, ZNF367, MARCHF5, FUT7, FGGY, DOCK7, ACOX3, FGF1, GPR88, NAT8B,
SCN4B, GNG8, LYPD1, CDON, GAR1, PTGS2, CPA2, DTNB, PDE7B, CCDC85B, CRLF1, YPEL1, PGC, TTR, KCND3, RBM33, BORA, RGS8, SEMA6A, NR1I2, CHST15, NPTX1, PDP2, RGS9, ME3,
FXYD1, SNRK, LBR, CAP2, HS3ST1, DACT2, CENPN, CTNND1, FOXP2, RBMS1, PDLIM2, NDUFA7, ITSN1, IL17RB, PPP2R2B, KNSTRN, LIN7A, PLCB4, MFAP4, GLI2, FIGNL1, POLA2, CAMK2N1, ATP2B4, VEGFD,
ADIPOQ, ANKRD12, SPON1, FANCD2, OR10S1, OR4D2, DYNLT1, LRRC37A, MS4A13, OR1L8, OR5V1, GPR82, OR8B12, TRBV1, OR2AG2, OR6Y1, MPTX1, RAD21L1, RTP2, OR5A1, MRGPRX2, CDCA5
